# nonstriated muscle development variant

Organism: Caenorhabditis elegans
Source: WormBase phenotype annotations

Variations in the progression of muscle cells that lack transverse striations in its constituent fibers and are almost always involuntary, over time from an initial condition to a later condition compared to control animals.

Genes whose perturbation gives this phenotype (1):
- mls-1 (T-box transcription factor mls-1): (allele) WBPaper00005080

Further genes annotated to more specific terms (15):
cod-11, egl-15, egl-31, hlh-1, hlh-8, mab-5, madd-2, mup-2, rab-3, sem-2, sem-3, sem-4, sem-5, syd-9, unc-40

Identifier: WBPhenotype:0000860
Parent terms: is a muscle system development variant
Child terms with annotated genes: sex muscle development variant (15)
